GO term: polyprenol biosynthetic process
Species: Xenopus tropicalis
Database: Gene Ontology annotations
Description: The chemical reactions and pathways resulting in the formation of polyprenols, prenols with more than 4 isoprenoid residues, which may be all-trans, or a mixture of cis and trans.
Identifier: GO:0016094
Synonyms: polyprenol anabolism; polyprenol biosynthesis; polyprenol formation; polyprenol synthesis
Parent terms: is a isoprenoid biosynthetic process; is a polyprenol metabolic process; is a alcohol biosynthetic process
Aspect: biological process
Evidence codes: IBA biological aspect of ancestor

Genes annotated directly (1):
- dhdds (dehydrodolichyl diphosphate synthase subunit): involved in, IBA
